Organism: Danio rerio
Source: FishEnrichr library GO Biological Process 2018
Set type: genes annotated to a Gene Ontology biological process

Genes (10):
rnf212b, ccne1, terb2, bag6l, hormad1, ccne2, trip13, mei4, terb1, rnf212

Set: synapsis (GO:0007129)
